autosomal recessive congenital ichthyosis 5
Homo sapiens, Rat Genome Database disease ontology annotations

An autosomal recessive congenital ichthyosis characterized by fine white or greyish-white scales, hyperkeratosis, moderate acanthosis, and moderate parakeratosis that has material basis in homozygous mutation in the CYP4F22 gene on chromosome 19p13.

Identifier: DOID:0060714
Synonyms: ARCI5; autosomal recessive congenital nonlamellar and nonerythrodermic ichthyosis; CYP4F22-RELATED CONDITION; ichthyosis congenita 3; ichthyosis congenita III; lamellar ichthyosis 3
Parent terms: is a autosomal recessive congenital ichthyosis
Evidence codes: EXP inferred from experiment; IAGP association of genotype and phenotype

Genes annotated directly (1):
- CYP4F22 (cytochrome P450 family 4 subfamily F member 22): EXP from CTD; IAGP from ClinVar; IAGP from OMIM; 13 more
